microRNA set: EMCN
Species: Homo sapiens
Database: miEAA, NPInter mature

microRNAs (6):
- hsa-miR-944
- hsa-miR-145-3p
- hsa-miR-761
- hsa-miR-214-3p
- hsa-miR-1207-3p
- hsa-miR-612
